# 3',5'-cyclic-AMP phosphodiesterase activity

Organism: Homo sapiens
Source: Harmonizome dataset GO Molecular Function Annotations 2025
Set type: molecular function
Association: gene-molecular function associations from curated gene annotations
Measurement: association by literature curation

Catalysis of the reaction: adenosine 3',5'-cyclic phosphate + H2O = adenosine 5'-phosphate. (Gene Ontology, GO_0004115)

Genes (21):
- PDE10A (phosphodiesterase 10A)
- PDE11A (phosphodiesterase 11A)
- PDE1A (phosphodiesterase 1A)
- PDE1B (phosphodiesterase 1B)
- PDE1C (phosphodiesterase 1C)
- PDE2A (phosphodiesterase 2A)
- PDE3A (phosphodiesterase 3A)
- PDE3B (phosphodiesterase 3B)
- PDE4A (phosphodiesterase 4A)
- PDE4B (phosphodiesterase 4B)
- PDE4C (phosphodiesterase 4C)
- PDE4D (phosphodiesterase 4D)
- PDE5A (phosphodiesterase 5A)
- PDE6A (phosphodiesterase 6A)
- PDE6B (phosphodiesterase 6B)
- PDE6C (phosphodiesterase 6C)
- PDE7A (phosphodiesterase 7A)
- PDE7B (phosphodiesterase 7B)
- PDE8A (phosphodiesterase 8A)
- PDE8B (phosphodiesterase 8B)
- PDE9A (phosphodiesterase 9A)

Link: http://amigo.geneontology.org/amigo/term/GO:0004115
